Organism: Homo sapiens
Source: Harmonizome dataset DisGeNET Gene-Disease Associations
Set type: disease
Association: gene-disease associations curated from genetic association studies
Measurement: genetic association by data aggregation from genome-wide association and other genetic association studies

Genes (7):
FGF23, KRAS, ENPP1, NRAS, GNAS, FGFR3, HRAS

Set: Organoid Nevus Phakomatosis
Link: https://www.disgenet.org/browser/0/1/0/C0265329
